BH4 domain binding
Rattus norvegicus, Gene Ontology annotations

Binding to a BH4 protein domain, present in Bcl-2 family members. All anti-apoptotic proteins contain BH1 and BH2 domains; some also contain an additional N-terminal BH4 domain, which is almost never seen in pro-apoptotic proteins. Loss of the BH4 domain can diminish or abrogate anti-apoptotic function or even impart outright death-promoting properties to the protein.

Identifier: GO:0051435
Parent terms: is a BH domain binding
Aspect: molecular function
Evidence codes: ISO sequence orthology

Genes annotated directly (1):
- Pxn (paxillin): enables, ISO
